# methylation-dependent protein binding

Organism: Bos taurus
Source: Gene Ontology annotations
Aspect: molecular function
Evidence codes: IEA electronic annotation

Binding to a protein upon methylation of the target protein.

Genes annotated directly (1):
- L3MBTL3 (L3MBTL histone methyl-lysine binding protein 3): enables, IEA

Identifier: GO:0140034
Parent terms: is a modification-dependent protein binding
